GO term: intestinal D-glucose absorption
Species: Homo sapiens
Database: Gene Ontology annotations
Description: Uptake of D-glucose into the blood by absorption from the small intestine.
Identifier: GO:0001951
Parent terms: is a intestinal hexose absorption
Aspect: biological process
Evidence codes: IEA electronic annotation; ISS sequence or structural similarity

Genes annotated directly (4):
- EZR (ezrin): involved in, IEA
- PLS1 (plastin 1): involved in, IEA
- SLC5A1 (solute carrier family 5 member 1): involved in, ISS
- VIL1 (villin 1): involved in, IEA
